response to axon injury (GO:0048678)
Rattus norvegicus, miEAA, GO Annotations mature

microRNAs (1):
rno-miR-34a-5p
